# WP_COMPLEMENT_MEDIATED_INFLAMMATION_OF_PULMONARY_ALVEOLUS_IN_COVID_19_HYPOTHETICAL_PATHWAY

Organism: Homo sapiens
Source: MSigDB 2026.2.Hs, WikiPathways

Complement mediated inflammation of pulmonary alveolus in COVID 19 hypothetical pathway

Members (12):
ACE2, C3, C3AR1, C5, C5AR1, C6, C7, C8A, C9, COLEC11, FCN1, MASP2

Exact source: WP5148
